# PMC3377115-emmm0003-0726-SD7.xls-ESR1 Negative module-SYMBOL ESR1

Organism: Homo sapiens
Source: Enrichr library Rummagene transcription factors
Set type: gene sets mined from supplementary tables of open-access papers
Resource: https://rummagene.com/

Genes (192):
ABCF1, ABTB2, ACTR3B, ADAMTS1, ADAMTS3, ADGRG6, ADGRL2, ADORA2B, ART3, B3GNT3, BACE2, BCL11A, BIN1, BMAL2, BTG3, CALML5, CAPN6, CBS, CCL20, CCNJ, CCT4, CD24, CD8B, CD8B2, CEBPG,
CHI3L1, CHST2, CLIC3, CLIP4, COL9A3, CP, CRABP1, CREB3L2, CRYAB, CSTA, CSTB, CX3CL1, CXADR, CXCL1, CXCL2, CXCL3, CYP39A1, DCPS, DDC, DEFB1, DKK1, DSC2, DYNC1LI2, EPHX3, FABP5,
FABP5P3, FABP7, FAM107A, FAM171A1, FGFBP1, FOLR1, FOXC1, FZD7, FZD9, GABRP, GALNS, GALNT3, GATA6, GFOD1, GNAI1, GPM6B, GPR37, GRAMD2B, GUCY1A1, HACD1, HDAC2, HIVEP1, HIVEP2, HSD17B2, HYOU1,
ICAM1, ID4, IDH2, IGF2BP2, IL12RB2, IL7, IMPA2, INAVA, IRX4, JOSD1, KCNK5, KCNMB1, KHDRBS3, KLF5, KLHL7, KLK5, KLK8, KRT16, KRT17, KRT23, KRT86, LAD1, LDHB, LMO4, LY6D,
MACROH2A2, MALL, MAPRE2, MARCO, MARK1, MATN4, MDFI, MFHAS1, MIA, MICALL1, MMP12, MPHOSPH6, MSN, NCALD, NFIL3, NMB, NMU, NOTCH1, NUCLEOLIN, ODC1, OGFRL1, PCDH8, PGBD5, PHGDH, PKP1,
PLA2G4A, PLAAT1, PLOD3, PRKAA1, PRKX, PRKY, PROM1, PTGFR, PTPRZ1, PTX3, RBM38, RBMS1, RCAN1, RELB, RND3, RPP25, RPS6KA4, RYR1, S100A1, S100A6, S100A9, SACS, SATB1, SCPEP1, SEPHS1,
SERPINB5, SERPINB8, SFT2D2, SIX3, SLC13A3, SLC15A1, SLC5A6, SLC6A14, SLC9A6, SOD2, SOX10, SOX11, SRD5A1, SRM, STAC, STEAP3, SYNM, TCF7L1, TCN2, TFRC, THOC5, TM4SF1, TNFRSF11A, TP53BP2, TRIM2,
TRIM29, TRMT11, TSPO, TTYH1, TUT4, UBE2E3, UCHL1, UCK2, UGT8, UQCRH, UQCRHL, USB1, VGLL1, VLDLR, WASF3, YBX3, ZIC1

Study: PMC3377115
